PMC8974435-canres-81-5074-s005.xlsx-Sheet1-Supplemental Table 5 Mass Spectrometry Identification Of Proteins Pulled Down By Biontin Labeled circBART2 2 Probe
Homo sapiens, Enrichr library Rummagene signatures

Study: PMC8974435
Set type: gene sets mined from supplementary tables of open-access papers
Resource: https://rummagene.com/

Labelled down (173):
ACADVL ACLY ACSL4 ACTC1 ACTN1 ACTN4 ACTR2 AHCY AHNAK ALDOA ANXA1 ANXA2 ANXA2P2 ANXA5 ANXA6 ATP1A3 ATP5F1A BCL2L14 CANX CAP1 CCT2 CCT3 CCT4 CCT5 CCT6A
CCT7 CCT8 CD44 CFL1 CLIC1 CLTC COPB1 COPG2 CORO1C CSE1L DDX3X DHX15 DHX9 EEF1G EEF2 EGFR EIF2S3 EIF2S3B EIF3B EIF4A1 EIF4G1 ESYT1 F2 FASN FLNA
FSCN1 GANAB GARS1 GNAI2 GPI GSTT1 H2AC12 HK1 HNRNPA2B1 HNRNPF HNRNPM HSP90AA1 HSP90AA4P HSP90AB1 HSP90AB3P HSP90B1 HSP90B2P HSPA1B HSPA4 HSPA5 HSPA8 HSPA9 HSPH1 HYOU1 IFI44
ILF2 IPO5 IPO7 IQGAP1 ITGA5 ITGB1 ITGB4 ITIH1 ITIH3 KPNA2 KPNB1 KRT14 KRT17 KRT7 KRT8 KYNU LAMB3 LAMC2 LCP1 LDHA LDHB LMNA LPCAT1 LRPPRC LSM4
LTF LUM MDH2 MSN MVP MYH9 NDRG1 NPEPPS NPM1 NUCLEOLIN P4HB PAICS PDIA3 PDIA6 PFKL PFN1 PGAM1 PGAM4 PGK1 PLEC PLS3 POSTN PPIA PRDX2 PRDX4
PRDX6 PSMC5 PSMD2 PSMD5 PTPRF PYGL RBP4 RIGI RNH1 RPL3 RPL4 RPLP0 RPLP0P6 RPS16 RPS2 RPS4X RPS7 RRBP1 SERPINA7 SERPIND1 SERPINF1 SLC1A5 SLC2A1 SLC3A2 SMS
SQSTM1 SSRP1 SYNCRIP SYPL1 TARS1 TCP1 THRAP3 TKT TSPYL2 TUBA1C TUBB4B TXNDC5 TXNRD1 UBA1 VCL VCP VIM VNN1 VPS35 XRCC5 YWHAE YWHAZ ZC3HAV1
